cell cycle G2/M phase transition (GO:0044839)
Mus musculus, miEAA, GO Annotations indirect mature

microRNAs (17):
- mmu-miR-709
- mmu-miR-1195
- mmu-miR-139-5p
- mmu-miR-665-3p
- mmu-miR-5135
- mmu-miR-3089-5p
- mmu-miR-759
- mmu-miR-804
- mmu-miR-1199-5p
- mmu-miR-10a-5p
- mmu-miR-5101
- mmu-miR-339-5p
- mmu-miR-1839-5p
- mmu-miR-298-5p
- mmu-miR-204-5p
- mmu-miR-10b-5p
- mmu-miR-3082-5p
